Relations of Saccharomyces cerevisiae HGH1 in curated interaction databases, through Pathway Commons

HGH1 interacts with CCT2 (IntAct) [PMID 16429126]; CCT4 (IntAct) [PMID 16429126]; CCT5 (IntAct) [PMID 16429126]; CCT6 (IntAct/BioGRID) [PMID 16429126]; CCT7 (IntAct) [PMID 16429126]; CCT8 (IntAct) [PMID 16429126]; COA3 (IntAct) [PMID 16554755]; DPH1 (IntAct) [PMID 16554755]; DPH2 (IntAct) [PMID 16554755]; MRPL27 (IntAct) [PMID 11283351]; PLP2 (IntAct) [PMID 16429126]; SSA2 (IntAct) [PMID 16429126].